STK36 (serine/threonine kinase 36)
Homo sapiens, KEA3, PhosD.All library

Content: substrates predicted by PhosD

Predicted substrates (23):
MAPK8 MAPK9 SRC ELAVL1 CDK9 TRIM28 HLCS ABL1 PASK PRKDC MAST2 RAVER1 PABPC1 CBLB TRAF2 SRSF2 SRSF3 CRY1 SRSF1 AIRE CSNK1E MAPK14 FYN
